cataract
Homo sapiens, Harmonizome dataset GWASdb SNP-Disease Associations

Partial or complete opacity of the crystalline lens of one or both eyes that decreases visual acuity and eventually results in blindness. Some cataracts appear in infancy or in childhood, but most develop in older individuals. (Sternberg Diagnostic Surgical Pathology, 3rd ed.). Partial or complete opacity of the crystalline lens of one or both eyes that decreases visual acuity and eventually results in blindness. Some cataracts appear in infancy or in childhood, but most develop in older individuals. (Sternberg Diagnostic Surgical Pathology, 3rd ed.)|Partial or complete opacity on or in the lens or capsule of one or both eyes, impairing vision or causing blindness. The many kinds of cataract are classified by their morphology (size, shape, location) or etiology (cause and time of occurrence). (Dorland, 27th ed) (Experimental Factor Ontology, EFO_0001059)

Link: http://jjwanglab.org/gwasdb/gwasdb2/gwasdb2/go_trait/DOID:83
Set type: disease
Association: gene-disease associations by manual GWAS curation
Measurement: genetic association by data aggregation from genome-wide association and other genetic association studies

Genes (4):
TAFA1, PPARD, CCDC102A, MAGI1
